Gene set: PMC1395315__F1
Species: Homo sapiens
Database: Harmonizome dataset PFOCR Pathway Figure Associations 2024
Description: Methionine-Homocysteine metabolism and related pathways (Pathway Figure Optical Character Recognition, )
Study: PMC1395315
Link: https://pfocr.wikipathways.org/figures/PMC1395315__F1.html
Set type: pathway
Association: protein-pathway associations extracted from figures in published literature
Measurement: association by literature curation

Genes (14):
DMGDH, TYMS, G6PD, AHCY, ADK, CBS, MTAP, MTRR, CTH, MTHFS, GNMT, DHFR, BHMT, MTHFR
